negative regulation of signal transduction by p53 class mediator (GO:1901797)
Mus musculus, miEAA, GO Annotations indirect mature

microRNAs (14):
mmu-let-7b-5p, mmu-miR-15a-5p, mmu-miR-30a-5p, mmu-miR-30c-5p, mmu-miR-425-5p, mmu-miR-466d-5p, mmu-miR-466h-5p, mmu-miR-466i-5p, mmu-miR-466j, mmu-miR-466k, mmu-miR-466l-5p, mmu-miR-466m-5p, mmu-miR-466n-5p, mmu-miR-669m-5p
